MP:0001426 polydipsia
Mus musculus, Enrichr library MGI Mammalian Phenotype 2017

Set type: genes associated with a phenotype

Genes (27):
Afmid Agt Akr1b1 Aqp2 Atp6v0a4 Avpr2 Cd63 Cdk4 Cln3 Crh Glis2 Hprt1 INS Irs2 Kcnj1 Lclat1 Lepr Psap Nedd4l Npr3 REN Scarb2 Sirt1 Slc12a1 Slc2a9
Trpv5 Uox
